# increased periosteum thickness

Organism: Mus musculus
Source: Mouse Genome Informatics, Mammalian Phenotype annotations of single-gene genotypes

increased width of the thick fibrous membrane that closely invests the entire surface of a bone except the articular cartilage at synovial joints

Genes whose perturbation gives this phenotype (1):
- Chd7 (chromodomain helicase DNA binding protein 7): Chd7<Ome>/Chd7<+> PMID:22539951

Identifier: MP:0010973
Synonyms: thick periosteum
Parent terms: is a abnormal periosteum morphology
